# craniolenticulosutural dysplasia

Organism: Rattus norvegicus
Source: Alliance of Genome Resources disease annotations
Evidence codes: IEA electronic annotation

A syndrome in neonates that is characterized by facial dysmorphism, late-closing fontanels, cataract, and skeletal defects. It has material basis in the mutation of the SEC23A gene on the 14th chromosome, with the underproduction in the collagen secreting pathway and distension of endoplasmic reticulum leading to bone defects.

Associated genes (2):
- Sec23a (SEC23 A, COPII component): implicated via orthology, IEA based on SEC23 (Sce), SEC23A (Hsa), sec23a (Dre)
- Sec23b (SEC23 B, COPII component): implicated via orthology, IEA based on SEC23 (Sce)

Identifier: DOID:0070307
Synonyms: Boyadjiev-Jabs syndrome; CLSD; cranio-lenticulo-sutural dysplasia, CLSD
Parent terms: is a autosomal recessive disease; is a bone development disease; is a syndrome; is a Craniofacial Abnormalities
